trimethylaminuria
Homo sapiens, GenCC gene-disease validity submissions

Identifier: MONDO:0011182

Genes (1):
- FMO3 (flavin containing dimethylaniline monoxygenase 3): definitive (autosomal recessive, ClinGen) PMID:9398858 PMID:9536088
